Organism: Homo sapiens
Source: ChEA3, Enrichr query co-occurrence library
Content: the 300 genes that most often appear with the factor in gene lists submitted for enrichment analysis

Co-occurring genes (298):
NCOA3, BHLHE40, PXDN, PDPK1, HOOK2, LRIG1, HHAT, EGR1, JUN, TRAF3, DDR2, SRCAP, CHD6, CDKN1A, DDIT4, FOXO3, POLR1G, PITRM1, LRRFIP1, AURKB, ITM2C, GADD45B, CTDSP2, KLHL24, CELSR1,
PKN1, AKAP13, AHNAK, PRNP, FEM1C, IRS2, DNPEP, FLNB, DUSP12, PRKCSH, KLF6, PLEC, PDE4DIP, CHD7, FNDC3B, NEDD4L, ZBTB10, NDRG1, POLR1B, BCL2L11, ZMIZ1, ZFP36L2, VEGFA, IRF2BP2, FOS,
ZFP36L1, PTP4A3, NCOR2, ZFHX3, BCL6, HECA, MCM2, KLF9, FOSL2, FOXP1, IGF1R, HOOK1, ETS2, MRTFA, TLE3, DDIT3, SMIM29, PIGU, SP1, MELTF, TRIB1, MED13L, ARID5B, TRIO, AFF1,
LDLR, SGK1, FANCA, CELF2, DIDO1, CREBBP, NR5A1, FOXO1, BRWD1, TSC22D2, TXNIP, ARID1A, SMAD3, DST, RREB1, PIK3R1, BRD2, BTG2, ATXN1, LPIN1, COLEC11, JUNB, NOTCH1, ABCA1, KLF4,
TNRC6B, HNRNPU, PLPPR3, GSE1, GADD45A, RORA, ARID1B, IGF2R, CIRBP, DLEC1, CEBPB, SPEN, JMJD1C, NR1D2, FKBP5, TGIF1, SQSTM1, DUSP6, WSB1, KLF10, TCF7L2, WNK1, EPRS1, MBNL1, NFIA,
NFKBIA, LPP, LCOR, ATF3, PGAP3, FGFR1, KMT2A, MEF2D, CUX1, CD44, RERE, INSIG1, KLF13, BTG1, PLXNA1, GRB10, FLCN, EPC1, DDOST, MEF2A, ENC1, NR4A1, KDM6B, PBX1, RUNX1,
CHD9, ABCC1, CHEK2, ARRDC3, TRIM8, CSTB, EIF1, RXRA, CRY2, ANKRD11, BCLAF1, EFNA2, TNS1, NEDD9, AGO2, KIF1B, RHOB, LONP1, MDM4, KLF15, TRAK1, HBP1, ST3GAL1, TFRC, NR3C1,
KLF7, SKIL, LMNA, ATP2A2, ACTN1, MYC, TBL1XR1, KMT2C, CHD2, LONRF1, FNIP1, CPEB4, NFKBIZ, MXI1, KDM4B, ITPR1, DHX8, EP300, CBLB, EHD1, SERPINB8, MLF2, TIPARP, NOL6, SFPQ,
ERRFI1, NAV2, GCLC, MAFF, DDX17, DUSP5, FOXN2, NFIX, TPM1, ZBTB20, AGAP1, NR4A2, DUSP4, SMURF2, TLE1, ZFP36, UTRN, AFF4, IRF1, IFRD1, SLC38A2, GATD3, GLS2, DMTF1, DNMT3A,
KHSRP, NEURL1, SLC2A1, ZEB2, PDLIM5, NFIL3, NFATC3, IQSEC1, NFIB, TSC22D3, GNPDA1, STC2, MBNL2, ULK1, PCF11, SOAT2, SRRM2, RGS3, CERS6, HIPK2, CTDP1, SMAD7, INF2, CCND1, ANKRD10,
ADD3, STAT3, KDM7A, INSR, NFIC, STAT6, ANKRD12, KMT5B, OGA, NFATC1, NLRP6, NFAT5, ETS1, PDE4D, ALCAM, BAIAP2, BAZ2B, CISD2, MACF1, AAK1, B3GNT2, MNT, DYNC1H1, SUN2, BRIP1,
JARID2, PFKFB3, PHC3, ZNF292, NR4A3, CPEB2, TCF12, ABR, TNRC6C, ARHGEF3, CFLAR, PLPP3, ANK1, SOX4, MYH9, STAT1, MLXIP, SLC6A6, ABHD2, FADS1, ATXN7, GDF15, STK17B

Transcription factor: ZXDC (ZXD family zinc finger C)
